# Cpppp

Organism: Caenorhabditis elegans
Source: Alliance of Genome Resources curated wild-type expression

embryonic cell

Genes expressed here (3):
- pal-1 (Homeobox protein pal-1): (Nematoda Life Stage, immunohistochemistry) PMID:11133155
- hlh-2 (Helix-loop-helix protein hlh-2): (Nematoda Life Stage, immunohistochemistry) PMID:9187144
- nhr-2 (Nuclear hormone receptor family member nhr-2): (Nematoda Life Stage, immunohistochemistry) PMID:9133437

Identifier: WBbt:0006059
Parent terms: is a embryonic cell
